FBXO16 (Homo sapiens): relations recorded in curated interaction databases

FBXO16 interacts with CETN1 (IntAct/BioGRID) [PMID 28514442, 33961781]; CETN2 (BioGRID) [PMID 33961781]; CETN3 (BioGRID) [PMID 33961781]; CTNNB1 (BioGRID) [PMID 30714168]; CUL1 (BioGRID) [PMID 30714168]; EDC3 (BioGRID) [PMID 33961781]; EDC4 (BioGRID) [PMID 33961781]; HNRNPL (BioGRID) [PMID 28611215, 34333526]; LMO1 (IntAct/BioGRID) [PMID 32296183]; MORF4L1 (IntAct/BioGRID) [PMID 32296183]; MORF4L2 (IntAct/BioGRID) [PMID 32296183]; NXT1 (IntAct/BioGRID) [PMID 32296183]; RSPH1 (BioGRID) [PMID 33961781]; SKP1 (BioGRID/HPRD) [PMID 10531037, 30596474, 30714168, 33961781]; TRIM54 (IntAct/BioGRID) [PMID 32296183].
FBXO16 is in a complex with CUL1 (IntAct) [PMID 14681455, 15520277, 34445249]; RBX1 (IntAct) [PMID 14681455, 15520277, 34445249]; SKP1 (IntAct) [PMID 14681455, 15520277, 34445249].